ISX (intestine specific homeobox)
Homo sapiens, ChEA3 tissue library, prostate

Content: genes co-expressed with the factor in samples of this tissue

Co-expressed genes (300):
DLG2, FPR3, KISS1R, OFD1P10Y, TPPP3, CRYBA4, DAPL1, GLO1, PRYP3, OFD1P9Y, MAP9, USP9YP11, CHST2, NOX1, AC007322.7, RBMY2AP, CDY14P, CDY23P, ELOCP11, ELOCP16, GDPD1, PRY2, RP1-127L4.10, AC009947.2, USP9YP19,
HACD2, ERLIN2, TMEM45B, OFD1P12Y, CDY12P, CDY13P, MAGEB17, XKRYP4, XKRYP5, ETV4, F5, CTD-2521M24.13, IFI27, FOXB2, RP11-427G18.1, ELOCP15, ELOCP8, AC009947.5, TSPY12P, EGF, OR7E89P, UBE2E1, RBMY1J, RP11-665E10.5, SLC5A12,
FGF7P2, FN1, TRIQK, RCBTB1, CDY15P, RBMY2HP, KLK14, XKRX, SPIN4, INSIG2, RBMY1F, RP1-261G23.4, H2AP, OFD1P13Y, CA4, AC016694.2, DDHD2, H2AC25, PLPP5, SLC5A1, RBMY2YP, LOC401913, USP9YP13, AC000041.10, XKRYP6,
SYTL5, TMTC4, AC007274.2, NR0B1, BARX1, USP9YP17, BBOX1, ELOCP17, WDR13, AC007274.5, RBMY2JP, EPB41L4B, TRBV21OR9-2, USP9YP30, LAS1L, RBMY1KP, NUP58, ZNF30, USP9YP12, ADGRF5, RP11-115N12.1, KRT8P41, PPP1R12BP1, POLR2M, RP6-24A23.6,
TBC1D3, RP11-505O17.1, TNFRSF11A, PDE3A, RP11-80F22.8, USP18, HSFY7P, HSFY8P, RP11-96J19.4, MAPK8IP2, IGLVIVOR22-1, ASH2L, MGAT5, P2RY1, ENOX1, FAM174B, EGLN3, HPSE2, CXADR, CTC-458A3.1, TRGJP2, RP11-49C9.2, ZNF385B, RP11-665E10.1, CA12,
XPO6, LYPD6, RPL39P40, RP11-677M14.5, BST2, H2AC9P, NRN1, SPIN3, AC006033.22, UGT2B25P, SGCD, BBS4, RFTN1P1, PRAC1, GUCY1A1, SAYSD1, RP11-388K12.3, ERI2, ANO3, GPRIN2, RP11-790I12.6, PLOD1, REREP2Y, ZNF792, MTCO1P9,
IRS4, MTND2P33, OFD1P11Y, FAM13A, PIK3C3, ST8SIA2, LAMP5, ISG15, RP13-347D8.1, C9orf43, CADPS2, CYP4F23P, RBMY2WP, AC007967.3, NKX2-2, RHBDD3, INPP5K, SCNN1B, TRBV26OR9-2, RPL39, TRGV7, RRN3, PFN2, TRPC6P1, TRBVB,
CH507-9B2.3, FRS3, RFPL4AP6, OAS1, RP11-1036E20.7, UBFD1, RPS4Y1, UGT2B28, UGT2B11, PCMTD2, SOX21, PPP1R12BP2, XKRYP3, FAM162A, SMYD3, HLA-DRB8, COX11, FGF12, PRR18, MALT1, PLPBP, TMEM205, DEFB132, PARP9, AC093850.1,
HERC6, ATP2C1, RPL9P29, TAF9B, USP9YP26, SPRY4, UBE2N, RP11-131M6.1, TRIM14, WDR45B, CYP39A1, MTCP1, PDE8B, DLG3, SLCO1C1, SP6, EML1, SPG21, LINGO3, IGFBP2, TMX4, AMZ2, TRGV5P, UGT2B24P, CDK5R1,
RP11-704M14.2, GNB4, MMP20, GNRH2, TNFSF10, CERS6, RASSF3, UBE2G1, RPSAP20, POLR1D, HOXB13, IL9R, CNNM1, SNX4, PATZ1, PCTP, FBP1, RP1-207H1.2, TRBV20OR9-2, TMEM141, TMED2, ERAS, PIP, HDHD5, TTLL12,
KAT2A, LYPLA1, B4GALNT4, TBKBP1, CD276, PGK1, FAM81A, LAMC1, BRF2, ALDOC, PDK1, SLC36A1, NME3, DIRAS2, TMEM123, SLC16A11, PSMD13, RAB39B, GTF3A, AK3, PYURF, LIPG, C22orf42, BTG1, PLAT,
CSPG4P3Y, ACADM, WFDC5, IFI44, CAPRIN2, PACSIN2, RPL36A, OAS2, ARHGAP6, B3GALNT1, GDF7, EIF3D, TRAPPC4, MIF, SMARCE1, PDXP, VASN, SLPI, FKBP10, TESMIN, RP11-848P1.7, SCGB2A1, TMSB15A, NFYB, CPAP
